# oxidoreductase activity, acting on paired donors, with incorporation or reduction of molecular oxygen, NAD(P)H as one donor, and incorporation of one atom of oxygen (GO:0016709)

Organism: Caenorhabditis elegans
Source: WormEnrichr library Coexpression Predicted GO Molecular Function 2018
Set type: genes predicted for the term from their co-expression with genes already linked to it

Genes (179):
aat-4, aat-6, abhd-3.2, abt-4, AC3.5, acl-7, acox-1.1, acox-1.4, acox-1.6, adk-1, ads-1, alh-1, alh-11, alh-12, alh-3, alh-4, alh-8, amt-4, anmt-2, apy-1, asp-1, asp-2, asp-3, asp-4, asp-5,
B0252.1, B0303.11, bcat-1, best-14, best-7, C14H10.3, C18B2.5, C26B9.5, C31H5.6, C45E5.1, cdf-2, ceeh-1, ceeh-2, cept-1, cest-1.2, cest-13, cest-2.2, cgt-2, cpl-1, cpr-4, cpr-5, cpr-6, cpr-9, cpz-1, cpz-2,
csq-1, ctl-2, ctsa-1.1, ctsa-1.2, ctsa-2, ctsa-3.1, cyp-33C9, cyp-34A8, cyp-35A2, daf-22, dhcr-24, dhs-3, drd-1, ech-7, elo-1, elo-2, elo-5, elo-6, eppl-1, etfa-1, exc-15, F09E5.3, F09G2.1, F25B5.3, F25E2.3,
F32H5.1, F56F10.1, fard-1, fat-2, fat-4, fat-6, fce-1, fshr-1, fut-1, gba-1, gba-4, gcp-2.1, gcst-1, ges-1, gldc-1, glt-1, gly-8, got-1.2, gsnl-1, gst-10, gst-36, gst-42, gta-1, haao-1, hach-1,
haf-4, haf-9, hmit-1.3, hpd-1, hyl-2, inx-15, inx-16, ipgm-1, ivd-1, K07E3.4, K12H4.7, kat-1, klo-1, kqt-2, lgmn-1, lipl-5, lpin-1, ltah-1.2, mak-1, maoc-1, mct-3, mct-4, mdh-1, mpc-1, mrp-3,
nhr-8, nhx-2, nhx-9, oatr-1, pbo-4, pcp-1, pcp-2, pcp-3, pcp-4, pept-1, pgp-3, pmt-1, pmt-2, pyk-2, R07E3.1, R09F10.1, rhr-1, sek-4, sgk-1, slc-36.2, slc-9B.2, slcf-1, sma-10, smd-1, spl-1,
T16G12.1, tba-4, tdo-2, tps-2, ugt-12, ugt-16, ugt-17, ugt-2, ugt-21, ugt-22, ugt-30, ugt-44, ugt-48, ugt-6, ugt-66, ugt-7, vha-11, vha-4, vha-6, W02B12.1, W03D8.8, Y105C5A.24, Y32F6A.4, Y32F6A.5, Y32F6B.1,
Y7A5A.1, zip-3, zipt-13, zipt-2.1
